microRNA set: lung growth (GO:0060437)
Species: Mus musculus
Database: miEAA, GO Annotations indirect mature

microRNAs (9):
- mmu-miR-223-3p
- mmu-miR-29b-1-5p
- mmu-miR-340-5p
- mmu-let-7b-5p
- mmu-miR-21a-5p
- mmu-miR-149-5p
- mmu-miR-29a-3p
- mmu-miR-219a-5p
- mmu-miR-362-5p
